Organism: Rattus norvegicus
Source: Gene Ontology annotations
Aspect: biological process
Evidence codes: IBA biological aspect of ancestor; ISO sequence orthology; ISS sequence or structural similarity

Genes annotated directly (3):
- Pold1 (DNA polymerase delta 1, catalytic subunit): acts upstream of or within, ISO | involved in, IBA
- Pole (DNA polymerase epsilon, catalytic subunit): involved in, IBA
- Polg (DNA polymerase gamma, catalytic subunit): involved in, ISS; ISO

GO term: DNA replication proofreading
Correction of replication errors by DNA polymerase using a 3'-5' exonuclease activity.
Identifier: GO:0045004
Parent terms: is a DNA repair; is a DNA-templated DNA replication maintenance of fidelity
